Organism: Mus musculus
Source: Mouse Genome Informatics, Mammalian Phenotype annotations of single-gene genotypes

Genes whose perturbation gives this phenotype (9):
- Apc (APC, WNT signaling pathway regulator): Apc<tm3Mmt>/Apc<tm3Mmt> PMID:12645927
- Axin1 (axin 1): Axin1<Fu-Tg1>/Axin1<Fu-Tg1> PMID:8536979; Axin1<Fu-ki>/Axin1<Fu-ki> PMID:18113441
- Gdf3 (growth differentiation factor 3): Gdf3<tm1Mms>/Gdf3<tm1Mms> PMID:16368929
- Ldb1 (LIM domain binding 1): Ldb1<tm1Lmgd>/Ldb1<tm1Lmgd> PMID:12490556
- Lhx1 (LIM homeobox protein 1): Lhx1<tm1Bhr>/Lhx1<tm1Bhr> PMID:7700351
- Nckap1 (NCK-associated protein 1): Nckap1<khlo>/Nckap1<khlo> PMID:16831833; Nckap1<Gt(XE068)Byg>/Nckap1<Gt(XE068)Byg> PMID:16831833; Nckap1<Gt(XE133)Byg>/Nckap1<Gt(XE133)Byg> PMID:16831833
- Plpp3 (phospholipid phosphatase 3): Plpp3<tm1Stw>/Plpp3<tm1Stw> PMID:12925589
- Tcf7l1 (transcription factor 7 like 1 (T cell specific, HMG box)): Tcf7l1<tm2Efu>/Tcf7l1<tm2Efu> PMID:14668413
- Zic3 (zinc finger protein of the cerebellum 3): Zic3<tm1Bca>/Zic3<tm1Bca> PMID:16397896; Zic3<tm1Bca>/Y PMID:16397896

Phenotype: rostral-caudal axis duplication
partial or complete duplication of rostral-caudal axis structures
Identifier: MP:0012156
Synonyms: head-tail axis duplication; rostro-caudal axis duplication
Parent terms: is a abnormal rostral-caudal axis patterning
